foveal hypoplasia 1
Rattus norvegicus, Alliance of Genome Resources disease annotations

A retinal disease characterized by foveal hypoplasia with decreased visual acuity, nystagmus and lack of aniridia that has material basis in heterozygous mutation in the PAX6 gene on chromosome 11p13.

Identifier: DOID:0070530
Synonyms: FOVEAL HYPOPLASIA 1 WITH OR WITHOUT ANTERIOR SEGMENT ANOMALIES; foveal hypoplasia 1 with or without anterior segment anomalies and/or cataract; Foveal Hypoplasia and Presenile Cataract Syndrome; Foveal hypoplasia, congenital nystagmus, corneal pannus, and presenile cataracts; foveal hypoplasia, presenile cataract; foveal hypoplasia with or without anterior segment anomalies
Parent terms: is a autosomal dominant disease; is a syndrome; is a corneal dystrophy; is a retinal disease; is a cataract; is a Foveal Hypoplasia
Evidence codes: IEA electronic annotation

Associated genes (1):
- Pax6 (paired box 6): implicated via orthology, IEA based on PAX6 (Hsa)
